Gene set: PMC6054262 F1
Species: Homo sapiens
Database: Enrichr library PFOCR Pathways 2023
Study: PMC6054262
Set type: genes read from a pathway figure of a published paper
Resource: https://pfocr.wikipathways.org/

Genes (25):
AKR1B10 AKR1B8 AKR1C18 AKR1C3 CUL3 FOXO1 FOXO4 FTH1 G6PC1 G6PD G6PDX GCLC GCLM GSTA4 HMOX1 KEAP1 MDM2 ME1 OGT PSMB2 RELA SLC7A11 SQSTM1 TXNRD1 VHL
